# endocardial cushion cell fate commitment

Organism: Macaca mulatta
Source: Gene Ontology annotations
Aspect: biological process
Evidence codes: IEA electronic annotation

The commitment of a cell to an endocardial cushion cell fate and its capacity to differentiate into an endocardial cushion cell.

Genes annotated directly (1):
- ACVR1 (activin A receptor type 1): involved in, IEA

Identifier: GO:0061445
Parent terms: is a endocardial cell fate commitment; part of endocardial cushion cell differentiation
